Transcription factor: ZBTB41 (zinc finger and BTB domain containing 41)
Species: Homo sapiens
Database: ChEA3, GTEx co-expression library
Content: the 300 genes whose expression follows the factor's most closely across GTEx samples

Co-expressed genes (300):
RUFY2, RPAP2, GPR137C, MICU3, ADAM22, CLASP2, POLR3F, GRIK2, LINC02693, CLVS2, ZFP37, KCND2, ALS2, VSX1, MYT1, OIP5-AS1, PAX6, STXBP5L, PCLO, SCRN1, GRM1, ZNF30, ENO2, SCN2A, TRIM67,
CA10, GALNT13, GRIA4, FSTL5, SRRM4, TRIM9, ZNF382, SMIM13, KCNC1, STXBP1, ELAVL3, TRIM23, CCDC175, SYT4, CADM3, PAK5, PCDHGC4, SPOCK1, UNC80, SH3GL2, AMER3, NREP, ZIC5, ZNF510, PRRT2,
RGS17, DNM3, KCNK9, MEGF11, ZNF461, ZIC3, NRXN2, ZIC4, MINDY2, DIRAS2, ETV1, SPTBN4, KLC1, BEND6, PPM1H, ZNF285, PWAR6, ZNF521, CALN1, TMEM178A, ZNF566, HACE1, TMEM266, PCDHA8, CHN2,
PPFIA4, TRPM3, TMEM145, ARHGAP21, RIT2, PSD3, MAP1B, SALL2, ANK3, CDH18, KCTD6, CACNG2, XKR7, SLC8A2, FAM131B, PURG, SRRM3, MMP24, GNPDA2, C14orf132, PTPRD, USP45, SRGAP3, ATP6V1G2, CNPY1,
AKAIN1, KCTD8, SPIN3, NRXN3, TMC2, ZNF721, DISP2, EN2, PKD1, SYT9, GABRD, ZNF25, UBAP1L, ZFP30, RASGRF1, C2CD5, USP22, RGS11, B4GALNT1, MIR124-1HG, GLCE, SHF, NPTX1, CAMK4, CBLN1,
RIMS1, MTCL1, MAGEE2, ADAM11, ZIC2, PCBP4, KCTD2, SLC12A5, GABRA6, CDH10, ICA1L, MICAL2, RNF112, TMEM132E, OPCML, PCDHA5, CACNA1A, APBB1, MAB21L1, ZNF470, SNAP91, BTBD3, DYNC1H1, GPR158, SYT2,
MTCL2, PCDHA6, CDH22, ZNF702P, GARNL3, ZNF568, LRRC74BNL, NMNAT2, MAPK9, BARHL2, ZNF781, SLC35F4, CAMKK2, TUBB4A, ZBTB18, NEUROD2, ZNF157, KCNA1, NEUROD1, IGLON5, KLC2, TIAM1, HTR5A, TMEM151B, PTPRR,
GALNT9, SNAP25, MAP3K12, CROCCP3, NOVA1, MTMR7, KIAA0087, FAM131C, ZIC1, IGSF21, GRIN2C, SLC6A7, SYNGR1, STARD4-AS1, TRIM46, CACNB4, CNKSR2, RUNX1T1, KCNJ3, PVALEF, VAX2, WSCD2, IQSEC3, STX1B, GRM4,
ANK2, TRIM3, MBLAC2, FGF17, SLC35B4, GABRB2, MCF2L, LZTS3, THAP10, VN1R1, ATP2B2, CELSR3, RELN, CACNA1B, NDRG3, RBFOX2, BICD1, CXXC5, USP33, EID2B, CBLN3, CCDC177, MAST1, UNCX, SCN8A,
KLHL3, TOGARAM1, RBFOX3, RASGEF1C, ADD2, OR1F1, TUBGCP4, STMN2, ZNF286B, ABCG4, PPIP5K1, TNKS, RIPPLY2, GACAT2, NTM, ZP2, DSTYK, LINC01772, RNF144A, NF1, KIAA0513, DGCR5, NPFFR1, ZNF112, BARHL1,
ARHGEF33, GPRASP3, BIVM, CRTC1, FGF20, PCDHA2, RHBDL1, NKAPD1, EIF4A2, FAM241B, PRR35, MOSMO, ARFGEF3, PDZD7, SAMD14, BSN, MATR3, RTN1, TLX3, TTC7B, CKMT1B, ZNF549, KIAA0408, ZNF420, ORC4,
YPEL4, TDRKH-AS1, KBTBD6, STRC, BOLA3-DT, GPALPP1, KCNJ9, VWC2, TMEM161B-DT, AP3B2, PCDHA1, HECTD4, TAS2R4, SMIM18, GPR162, NBEA, TRAPPC6B, SKA2, KCNT1, CAMSAP2, KRTAP5-AS1, CNTN1, OTX2, MADD, SPTAN1
